Testicular Feminization
Homo sapiens, Harmonizome dataset DisGeNET Gene-Disease Associations

Link: https://www.disgenet.org/browser/0/1/0/C0936016
Set type: disease
Association: gene-disease associations curated from genetic association studies
Measurement: genetic association by data aggregation from genome-wide association and other genetic association studies

Genes (23):
AMHR2, AR, CCR2, CX3CR1, CYP19A1, DDX3Y, FKBP4, GART, HSD17B3, IGF1, IGF2, IGFBP2, IGFBP3, IGFBP5, LYVE1, PAICS, PGD, PPIG, TGM2, TP63, TSPY1, TSPY10, TSPY3
